Organism: Homo sapiens
Source: GTRD 20.06 (part 6 of 7)
Method: at least one ChIP-seq meta-cluster of the factor in the promoter, -1000 to +100 bp from the transcription start site

Bound genes, continued:
ENSG00000249345 ENSG00000265794 PHKG1 R3HDM2 COMMD10 TSPAN33 PTGFRN MTAP ABCB4 STRN3 PLD1 NR3C1P1 SCARNA16 ENSG00000261017 GDF6 TEX19 ERBB3 SMYD5 KRT16 CLASP1 RPL10L ENSG00000267278 UFSP1 TMEM79 MIPOL1
RNU6-979P ALG1 PJA2 ENSG00000280122 AC005332.1 CDCA7L SAXO3 ERFL RPA1 AC128709.1 SDHAP4 PLXNA4 ZNF267 JMJD1C AL450344.1 MIMS2 SREBF1 AL031665.2 SHANK2 AC068025.1 MRPS6 C1orf185 TRIP11 COG8 ENSG00000275157
SLC35C1 NUP88 CBX6 LINC02671 PDPN GCLC SANBR GDPD4 OSGEPL1 LBR AC005614.1 ENSG00000235674 CDC50A AC008897.2 S100A10 PAK1IP1 UNC5A ENSG00000279393 GFOD1 NPHP4 ADCY9 ENSG00000248336 RNU6-172P KIAA1671-AS1 TLK2
ENSG00000272916 CPSF2 PSMA4 RFPL3 GRM1 ENSG00000272853 DENR COL18A1 NCAPG2 ENSG00000250716 AL513314.1 MTURN NTN4 LINC02028 FLYWCH1 LGALS14 TNFRSF10D ENSG00000225981 CDH26 ZNRF3 DENND3 TRPM6 NBN AL592295.4 ABCF3
CAPN1 CPSF4L AKAP1 NABP2 ENSG00000259557 PPP1R26-AS1 PEDS1 HTR3B SLC30A4 MANEA-DT ZFP28 ITLN2 ATM ENSG00000214888 WDR46 CSNK2A2 NCBP1 PEF1 GADD45B CTNNB1 ENSG00000233307 GPC1 ENSG00000279901 TMEM183AP2 AL360181.4
MT-ND6 SYDE1 ST8SIA6 SLC9A5 TNFSF12 AL162595.2 MTHFR C17orf100 AC106789.1 PTGFR LINC00629 TMEM74 ENSG00000259546 SEMA3E HPS4 PNRC2 TRAM2 STARD4-AS1 NR2C2 ITPR2 ATG10 GNG5 SLC25A28 TIPE2 ZNF594
COPE C8orf58 FRYL SMIM23 TXLNG ENSG00000270788 KLKP1 PRRX1 SP1 DSCC1 UBAC2 ZNF195 FHIP1A-DT PIK3CA DMBT1L1 ADGRD1 DPH6-DT SMKR1 PDLIM3 RPL23AP5 ESCO1 MT1H WBP2NL ENSG00000237934 PPM1B
LOC124903615 AL136172.1 EIF4ENIF1 GRB10 OSBPL11 ENTREP3 SEMA3A ACTL8 ENSG00000232185 FAM174C L3MBTL2 RNU4-1 MIER1 TNS1 CETN3-AS1 ENSG00000282988 NCBP3 GSK3B PIERCE1 KITLG NUP98 IGDCC4 AZIN1 AL583722.2 VWA3A
ETNPPL BPIFB1 SMARCB1 SRRD MED18 ENSG00000279329 LSM4 ETFRF1 SHPRH KBTBD11-OT1 PHRF1 ENSG00000245768 AP006621.1 AL157904.1 ENSG00000223398 ATF7 HDAC8 SMG8 RPS6KA2 DDX11 ENSG00000274874 CHCHD1 NKX2-5 CREG2 POLR1H
KDM3B SNX21 MEAF6 ENY2 TTC28 ENSG00000213236 HOOK1 RBM14-RBM4 BCCIP ZEB1 SRXN1 SAMD10 TIGD6 GDPD1 SGCG RNF216P1 HOXD11 AMN1-AS1 LINC02093 RIPPLY2 EXOSC8P1 RRS1 GNS RNU6-1234P IQGAP1
FAM13B GPAT4 RAB29 DNAAF19 SYT3 RDH10 NPLOC4 PRPF8 TTC14 LINC01990 RNA5SP103 RFX1 CETP PREX1 EPB41L4A CDK5RAP3 SYNGR2 AC069213.1 UBXN2A TMEM9 MCM7 CPA1 DHRS4 DNASE1 NHERF4
WRAP53 ZNF34 PLA2G12A JOSD2 KDM7A-DT AC026471.1 FAM204A CDC20P1 CDCA8 FKBP1A VCP ENSG00000256073 IL12A-AS1 AL137026.1 KDM2A PTS MBNL1 SMPD4BP ENSG00000249599 GOLGA4-AS1 CEP55 ZNF625 LOC101927727 APOBEC3G RHBDF2
MOB1A HHIPL2 ENSG00000270475 KLF7 ENSG00000215838 ENTREP2 NR2F2-AS1 PDE5A GAL3ST1 ENSG00000274342 RPL9P30 ZSCAN2 ENSG00000106540 SPMIP9 AL139412.1 URGCP SYNJ2 GLRX MIR4531 AP001025.1 EPS15 LOC730668 AL353803.4 SMCR8 ZMYM3
ENSG00000235672 KLK11 NR2F1 AL359397.1 RNU2-32P ENSG00000243352 ENSG00000225914 BAZ1A-AS1 TSGA10 ERAP2 SRSF7 HAP1 TCP1 CARHSP1 PHKA1 EXD1 CELSR3 CRBN ENSG00000237264 GAS2L3 TUBA3FP KRT73-AS1 GPC4 AP001160.3 ARID4A
AC113194.1 CEACAM21 RPL21P18 COX4I1 MTFR1L HSD17B7P2 ENSG00000231525 NEK11 WIPI1 UFD1-AS1 ZNF236 BPTF ZNF385A IMPA1 ERLIN1 GLUD1P3 SH2D2A TMEM42 AL357078.2 LTBP4 ENSG00000261202 CDC42EP4 SENP3 NTMT1 ZNF516-DT
MATR3 GALNT17 CPB1 CAMKK2 SH2D4A TPP2 RADX ZNF860 AC034102.3 RAF1 SETD6 ENSG00000215124 DEGS2 TUBB2A CISTR NR2F6 CDC42SE1 CLN6 ABCG1 DNAJC6 BX322234.2 AL133299.1 GOLGA5 ARMC8 PCDH12
PPP4R3B-DT B3GAT3 GAS1 AC027277.2 LINC01947 NSUN7 LRRC30 HS3ST3B1 AC106739.1 TOB1-AS1 ATG12 MISP3 SPON1 NASP CDKL2 KNDC1 ENSG00000228348 MTMR14 LINC03227 PRANCR TESK1 KRT18P38 ENSG00000266648 SLC30A1 BPIFB4
LOC101927839 AL358072.1 FOXM1 ENSG00000231856 FAXC DISP2 SMIM10 RSPH14 RRP12 CDC20B EXOSC6 KCNK5 GMPS AL449266.1 RPS2P37 ENSG00000257390 ADIPOR2 ZBTB26 PIK3CD-AS2 UBE2Q2P1 AC113398.2 AC098850.2 ENSG00000214161 NKTR ENSG00000226981
EHMT1 PSMB4 HERPUD2-AS1 CCDC38 ADAM7-AS2 ENSG00000233183 IKBKB-DT DYDC1 INTS7 THAP8 SEPTIN8 YIF1A FASTKD2 PTHLH LOC100418888 STIP1 FAM86EP TLN2 LMNTD2 H4C1 ELK4 EXOC5 ENSG00000255864 GALNT13 EEF1G
ZSWIM7 PINLYP ENSG00000269514 RAE1 ENSG00000231802 METTL21C LOC100419318 ZMAT3 CENPU CYBC1 RNU4-60P RPL22L1 TNFRSF9 SMIM12 RN7SL382P AC020978.3 CYP11A1 ERMN DCAF16 AL669970.2 RNY4 NCOA6 SMAD1 LINC03057 IL4R
FAAP100 KCTD10 CIT BBOX1 CNOT11 FBXO8 LITAF TKTL1 ENSG00000255088 ZNF780A KPNB1 DNPH1 ENSG00000272645 TOM1L2 NT5C MAFTRR MCU PANX1 AC022613.2 DPH5 POU2AF3 AC087481.3 TNKS2 PPFIA1 ENSG00000188280
RALGAPB TRMT1 ZNF736 AC006450.1 SUCO KCNJ2 ENSG00000237663 ARMH3 IL20RA LRRC15 ARL2BP C1orf87 GORAB OAS1 FAM78B NMD3 LMNB1-DT FGF13 CALD1 C11orf52 LOC646548 USP6NL IPO11 CGGBP1 TJP1
EIF4A2 NDUFA6-DT MARCKS ENSG00000226400 SLC22A17 ENSG00000262352 ENSG00000260806 TMX2 ENSG00000249743 AC093424.1 ENSG00000283040 FTH1P10 CALB1 DPM3 AC118344.1 ENSG00000236208 SUPT16H TOP1MT DCTN2 MIR3165 RUFY3 TAF1C CCDC39-AS1 AL359237.1 AMOTL2
AC243585.1 PRCC UHRF2 ITGB1-DT AKR1D1 SHISA3 SIN3B AC100791.3 ENSG00000255909 CYLD EIF6 ENSG00000258636 ARHGDIA TRPC2 PTPN14 MTRES1P1 STAM ST6GALNAC1 AL512625.2 USP7P1 AKAP2 ACADSB TBCD AC026401.1 FASN
EIF2A AC121764.1 TRIM59 ENSG00000230832 SNORD42B ENSG00000228366 OIP5-AS1 AL356488.2 ENSG00000254779 SLC4A8 AC099343.2 TOR1AIP1 BSDC1 CYB5B BACE1 LAMA3 FXR2 ENSG00000256966 TLX1 LOC646012 TRAPPC4 MIR3909 KRT87P FAM41C AC083801.2
SLC36A4 AP000547.3 AC005162.2 SCML4 RN7SL209P PDPK1 AC090206.1 FAXDC2 MIR5087 ENSG00000229751 SRGAP3 DVL3 DBI NRXN1-DT MTHFD2P3 MIR152 HLA-DPB1 ENSG00000236255 ACIN1 H4C5 PCDH9 LARP7 XPO7 NEIL1 UBE2N
NOPCHAP1 ENSG00000261303 RAD9A MGAT5 SFRP4 CFAP58 EOLA1 TUBA3C ENSG00000273217 ENSG00000249410 CCNB3 ARB2A LINC01494 SQSTM1 TK1 TLE5 BAG4 ENSG00000213368 ENSG00000248216 RNU6-1297P NAA25 SNORA9 ENSG00000279817 NAV2 LNX1
KANSL1L COX6CP7 ENSG00000186369 OXSM AKT2 NDUFB5 LINC01260 ULK4 TTC9C AC015802.1 GOLGA2 ENSG00000275585 DIMT1 IFI35 FOXC2 UBAP2L PITX1 UPF1 HMGB3 TERT RNA5SP222 ANKRD7 UBE3B ZNF562 HECA
FUT8 ESRRB AC116351.2 RNF40 TRIDDENT AL445490.1 ENSG00000279753 ENSG00000227036 PCMTD1 MCRIP2 LINC01910 TMEM267 NUCB2 AP4B1 SLC13A5 ENSG00000279979 ENSG00000244561 C1GALT1 AC011495.3 ELAVL2 CARM1 ZNF566 SCD5 COX6A1 ENSG00000255663
HMBOX1 ENSG00000248208 AL138995.1 CDHR2 AL355376.1 TRMT13 ENSG00000276609 UNC5B RPL21P122 ENSG00000278901 ZNF337-AS1 MRM1 LOC100652758 SLC61A1 ECI2 LEFTY3P ZNF710 ZDHHC17 AK1 SRRM1 LINC01285 FOXF2-DT DOK1 EIF4E ACBD5
AL109614.1 ZBTB7B ZDHHC21 ENSG00000233871 SGCE GDPD5 TMEM205 ENSG00000259347 SLC25A12 LOC102723324 ZNF37A SYNC CDC40 NADSYN1 ATP5MF KCNH3 TXNL1 MRPL27 AC002310.4 ACTR3 ZHX3 ENSG00000216657 MORN2 RPL31P38 CDIP1
ENSG00000275069 AC126773.6 UBR5 NEDD4 ENSG00000235763 SNX25 ANXA5 DYRK3 UBXN1 CPT1B AARS1 MSI1 SYNPO2L RNU1-132P ZFP28-DT NAMPT PARP16 DENND2D PSMD14 SACK1G VPS51P5 TSEN54 SERP1 HDAC2 GADD45A
ZNF750 CRADD LRIG1 ENSG00000271380 AL117335.1 DMBX1 ATL3 ZCCHC24 RPS2 MOGAT1 LHX2 DUSP11 RPL17P36 NXF1 AC006449.6 LIN7C ENSG00000163156 TMEM184A SLCO1A2 SCAF11 SLC39A5 MRRF AL355112.1 LOC124901165 PPIL3
MCC MANSC4 COX7B LINC02737 ZNF564 CHST15 LOC107985579 LINC01572 PLA2G12B H4C4 WDR5B ZBTB33 LHCGR ITGBL1 APC2 Z94721.1 SAPCD2 CEP95 HSDL2 SNORD66 ENSG00000256804 MAF EBAG9 AC011500.3 LINC02764
SMOX CDK14 APOH NAA10 GMFB ENSG00000273432 GUSBP11 TRIM8 MARCHF6-DT LINC00850 SHC1 MIR6089 RNF217 ENSG00000255439 ANGPTL5 LAMP1 ENSG00000256030 LINC00383 PKD1 SLC36A3 ENSG00000223653 GNAS DNASE2 TMEM47 NBPF1
IPCEF1 HMGB3P6 ZNF572 LINC01944 AL162726.1 XPOT NHLRC3 ENSG00000274167 WDR7 LAMC2 ZFP14 ACSS1 PPP1CC HAGH ZNF549 FANCB SAAL1 ENSG00000270814 CCDC200 HMGN1P9 FGGY SOAT1 AC087742.1 MRPL53 RNF113A
FKBP14 MNS1 ENSG00000257433 CASP2 SNX24 POGK CSGALNACT2 MBD1 CADM4 CHRM3 PRKAR2A-AS1 ZNF598 ENSG00000271335 RAB37 PLIN4 LOC105374328 ZNF507 FOSL2-AS1 SLC38A1 SPINT2 TEX30 EFCAB5 RGS11 ATG4A ISY1
UBE2L6 TMCC3 AC105389.1 AC010327.5 MAP3K5 CRIM1-DT ENSG00000223546 ENSG00000257275 PAIP2 ENSG00000251215 ENSG00000263787 ENSG00000233396 STAC3 ENSG00000278895 RGS10 ENSG00000244649 PCCB PCDHGB1 ENSG00000270504 PRKAR1A MRS2P1 FYCO1 SNHG25 ENSG00000249293 VWA8
ENSG00000236816 TRIM13 FANCE CNNM4 ZNF16 SMO SNX25P1 ZNF280B ENSG00000253676 CHRNA7 ENSG00000224963 ENSG00000213118 CEACAM4 ENSG00000275733 TMEM14C CHCHD10 CLDN23 ZNF146 MAP3K21 MIR31HG ENSG00000243766 AC005856.1 ENSG00000267166 HARBI1 F2RL2
NTS MYCL-AS1 NUP58 TTLL3 PELI2 RASGRP1 SSBP1 CACNA1G AL033528.2 IL15 SH2D7 ARHGEF17 PSMA2 NDRG1 ITGA7 AC073862.1 IKBKG RELB CROT PPP2R5E GXYLT1 H3P25 SERBP1 MEIS3 NRBP2
NSUN6 SLC35B4 CACUL1 LOC100287243 CHMP4B HOXB-AS3 ENSG00000269590 ENSG00000261793 C6orf62 SHOC2 TMEM97 UQCR11 ATXN1 ENSG00000281501 WNT2 ENSG00000228146 H3P41 LINC01159 CPNE9 TRIP12 RNF167 SLC30A2 TXNDC5 ENSG00000213770 YTHDF2
ASPHD2 MIR1273C HNRNPA1P49 AC008764.6 USO1 USP38 ACO1 ENSG00000250359 ATG16L1 ENSG00000206120 CDKN1C ENSG00000231243 LGR4 ENSG00000258777 SF3B2 ENSG00000267268 KDF1 C14orf180 ZNF334 ABCA10 ENSG00000226028 ABHD14A-ACY1 DDX3X CCDC152 DACT1
LRP11 ENSG00000232167 RNU7-22P SMG1P1 DAP3 HES1 LOC124906209 PLAC8 MIEF2 PPAN CR2 ABHD10 ENSG00000247699 RRP15 TPPP3 MLLT3 ENSG00000171483 SH3BP5L GABPB2 ENSG00000267280 IGIP ZNF253 LOC100507250 HSPA13 RNU4ATAC
AC006483.2 XYLB AL049612.1 AC025437.3 ENSG00000111780 RDX ENSG00000273184 LINC02363 LGALS8 SLC18A3 PLAAT1 ENSG00000233850 MIR1915 AC104472.1 SNX9 UCK2 ENSG00000267142 LOC105374971 ACHE SENP8 AL031716.1 KLHL15 ENSG00000229785 SYCE2 KATNA1
ENSG00000258210 LOC124903398 GATD1 MIF4GD PLAAT3 ADPRS NIBAN2 H2BC21 PADI1 ACTA2 AL360219.1 MFSD8 CDC14A SNORA1B MAP3K2 THAP9 PLAA DYNC2I1 ENSG00000213201 RETSAT AL139288.1 SEC61A1 PARL CPAMD8 PRKD3-DT
IREB2 RNU6-8 AP000864.1 ZFP30 AMIGO1 BX640514.1 LRRC8C-DT BAK1 SBK1 C22orf31 MIR3936HG TMEM106C IRF3 SATB2 PNOC RPH3A ENSG00000231031 ENSG00000224086 AC112721.2 PRR3 AC004771.4 PIGV FXYD3 AC016747.3 ZYG11B
PRAME-AS KRIT1 PEX11A MZT2A ENSG00000253428 KCNC4-DT MAD2L1BP MFSD6 ENSG00000227081 TIMM21 NUP37 SPMIP6 SRC LOC100422398 AL512506.1 VEZF1 RPLP1 LSR AC016738.1 ENSG00000240006 ENSG00000258924 KIRREL2 MIR6750 PARD6A SEMA5B
GPR12 RTKN NDFIP1 ENSG00000272523 ENSG00000280671 FAM162A AC007993.2 ARHGAP44 RAB30-DT MAMSTR SMC3 ENSG00000270593 GLA ENSG00000280262 IFI27 SLC6A15 PFKP ENSG00000226200 SLC25A34 CIART AC024575.1 STRADA MOV10L1 UROD AC018680.1
ENSG00000279021 CLIC3 CERK MYL12B ENSG00000256450 TMEM68 TDRD12 ENSG00000264545 FBXO15 ARL16 GPN2 CLPS ZNF140 CTAGE1 MIR4530 SNX22 KCNN4 HACE1 ARSA MAP3K7CL CAMK1 PPP2R3B LINC00426 AC104316.2 ENSG00000240219
ENSG00000225138 ZNF567 AC097372.1 ENSG00000224237 CDH18-AS1 ZFTA ATL1 SYNPO2L-AS1 IMP3 PRECSIT ENSG00000224014 DCUN1D3 HOXA9 RHOU KIAA1217 HLX SLC16A1 AP4E1 PAXBP1-AS1 UBA6-DT EIF3M AC005225.2 PURPL CBFB E2F2
PNPO ENSG00000280125 ENSG00000186184 AL096828.3 ZNF32 ENSG00000237082 AC013565.3 CCN5 ENSG00000251196 ENSG00000277112 LINC01902 ART3 NUMBL MAPK3 ENSG00000237279 COG5 SLC22A15 MARS1 KIF2A CPLANE2 MIR4521 ARL4A RIOK2 HLA-G HDAC7
ROM1 ENSG00000266304 ANKS1B DOC2A ARHGAP17 WTAP DPPA2 LRRC43 ZPLD1 ENSG00000273908 GATAD2A FAM161B ENSG00000228111 NRN1L PDE4A CYP2E1 AL358393.1 SPMIP3 TRIM62 LAMA2 CD151 AC023794.6 IGFL2 HDHD5-AS1 CD46
ROBO1 SLC39A11 AL355482.1 SMC2 ENSG00000224856 C4orf33 CBR4 ZNF383 HSPA5 HSD17B4 SLC1A6 TMEM143 VLDLR PQBP1 CYB5R5 DDX3P2 STEAP2 DNM2 ARL6IP6 PCDHGB5 CTR9 STAG1-DT VEZT NUP205 SLC25A6
AP5S1 LOC100131425 LOC107984948 GCHFR ENSG00000228953 KLHL22 SHANK1 RHEB ATN1 TROAP ZNF225-AS1 ZBTB38 MAP3K3 ELMO2 ENSG00000257303 DHDH ENSG00000283549 KCNAB2 NES AL020997.2 PSD4 PARP2 ATP8A2 STIL MTMR9LP
TCF7L2 MT-TT AL136985.2 TFDP1 KRT18P41 ENSG00000231276 B3GNT5 SNRK ENSG00000222438 CABP1 SUMO3 RGS7 LOC124904890 HES4 CKMT2 SRP72P2 KIF4B LSM2 METRN ZNF33A SLC31A1 ST20 ENSG00000265028 PADI3 ENSG00000234928
SNUPN ENSG00000228175 MYL6B-AS1 BBS4 DLST RAB33B-AS1 BLOC1S5-TXNDC5 CITED2 KCNC2 SLC25A39P2 CYTH1 GPR101 SVOP DFFB LDLRAD4 ENSG00000273179 RNU1-1 ENSG00000224505 ELOVL1 SVOPL AC092807.1 LOC102546299 AC092667.1 IMMTP1 USP13
PSMD7 ENSG00000251569 NEDD8 DHX37 ENSG00000203761 CCDC92 WDR74 B3GALT4 TRIM32 ENSG00000200895 POT1 ADARB1 LINC01508 ADAMTSL4-AS2 NFU1 KIAA1328 AC108868.2 CPT2 PLEKHA4 CHILL1 CTH OTUD7B ENSG00000259054 SKA1 CREB3L2
LINC01547 BMS1P4 ZNF37BP RNF141 KMT2C PAAF1 DUX4L18 NQO1-DT ENSG00000226390 CBLL1-AS1 LINC02532 PIWIL4 SEMA3C REV1 TRMU STAC MGARP LOC105372143 CEP112 SH3BGR KCNQ2 NPC1 ENSG00000260658 ZMYM5 KIF21A
DNAJC9 ZNF474 ENSG00000257488 RPS4X ARID4B LINC00303 HDAC1 GRIN2B AC091564.3 CNOT2 ISL2 ENSG00000251298 LHFPL6 TIMM8A MIR4734 NDUFB11 SLC38A10 AARS2 RPS17 CHCHD3 MB PRKCSH NOC2L PROSER3 TM9SF4
TOB1 TRIP10 EMC1 RTN4IP1 FRMD3-AS1 TRPV3 PDP1 SPOCK2 AL592043.1 ENSG00000253181 ARNT2 ARMC10 LINC02003 SCAND3 DDX18 ENSG00000224321 CEP83 ZNF552 RNVU1-2A PSAT1 BTBD16 TTC1 SRSF2 CAMK2B ENSG00000272282
VPS52 ARHGEF39 TSPAN10 AC023511.1 AC145285.3 WBP1 ENSG00000245750 PMS2P4 ENSG00000262304 FAM149B1 OAT RPLP0 ENSG00000182257 LYST ATG2A ABHD16A UBFD1 CHN1 SLC38A4-AS1 UGGT2 INSIG2 TMEM234 FLYWCH2 AC020978.5 KAZALD1-DT
AC015813.4 CINP AC005537.1 FOXG1 ENSG00000266904 DCP2 HNRNPH2 ENSG00000271385 MIR378A ENSG00000231565 RNU6-532P HNF1A TMED1 SMYD4 NAGLU KLRK1 RALY RPL23 MPZL2 ARPC1B ENSG00000237352 FUCA1 GOSR2 HYAL3 LINC00853
FAM53B KRT18P58 PAX9 ATP2B4 MYD88 IGSF9B HDAC5 AC124944.1 TRIM15 NDUFA6 JUP ZNF652 LRRC52-AS1 CYP4F12 UBTF AL023803.3 GXYLT1P7 SEC31B CEP19 PVALB SCYL1 AP005131.2 MIR4421 ENAH PROCR
XKR9 GTF3C4 HERC5 ENSG00000279917 AP001412.1 MYT1L ACADVL FNIP1 NEMP2 ZSCAN12 ING2-DT LOC124906892 AURKAIP1 TNC MOB4 ALDH1A3-AS1 LOXL3 ENSG00000232332 AC078778.1 RELL1 ZNF580 TRERF1 RPS2P23 AGAP3 G2E3
BCL9 CHRNE TEX36-AS1 LRATD2 SLC60A2-DT ALKAL1 RBX1 GDI1 KLHL21 BACH2 FGF18 ENSG00000260281 MIR8073 WDR48 PIKFYVE NUDC GATA6-AS1 LINC00658 WT1-AS NCOA5 HCP5 AGPAT3 ENSG00000279916 PDE3B ROPN1L
AC092171.4 KIFC3 TRPA1 ATP8B3 ARAF HDAC4 PLGRKT ENSG00000253669 ZSWIM3 THAP7 CCDC171 ENSG00000251235 MIDEAS ENSG00000260101 RNF111 CDC26 KHDC1 RAD51B MRPL28 NTSR2 PMPCA TRAK2 NCAM1 TRPV6 RPS15AP11
SLC7A8 MAP3K7 DIO2-AS1 GLB1L ENSG00000283143 WDR64 RABGAP1L SH3BP5 PDGFRL SAMD9 PTENP1-AS LRP4 ENSG00000261514 ZNF25-DT AP002433.1 LINC00933 NMRK1 AL512380.2 PXMP2 IGLVV-58 IGHD3-3 AC108681.1 CLN8-AS1 EZH2 PCIF1
DNAJB3 C8orf44 CRIM1 RPS2P6 CLIP3 ABHD14B BIRC2 GFI1 FRAT1 DPPA3P6 BX539320.1 MANBAL DCAF4 COPS8 UST TEN1-CDK3 NPAT HTATIP2 KCND3 ENSG00000265257 PTCSC2 MIR4487 METTL13 KCNIP3 TRNT1
NAF1 MICA MRPL47 CYP27C1 ANKRD2 PCDH15 PJVK ENSG00000253552 RNU6-37P AC106028.2 RBM48 LINC02864 LRRC51 ENSG00000258311 ZSCAN20 CUX1 INHBE RNA5SP21 PLPP4 TBC1D10A ATP6V0E1 LMBRD2 ENSG00000275646 SEC24B TSPAN11
MIR1289-1 NSUN5 IMPACT LOC124900423 LINC01273 PCK2 EZR LGALSL DCDC1 CA11 GPX3 ENSG00000269019 ENSG00000275693 ENSG00000236281 AL161668.1 HAPLN1 MINDY2 ZBED6 MIR4483 ENSG00000254310 NFIL3 AC073896.4 RBM12 FAM229B MAGT1
GNL2 ENSG00000260274 CDC123 AC118755.1 SMAD6 DPP4 ENSG00000230769 RASA1 PTGIR WASF1 PRRG2 C1QL1 SARNP EIF4A1 GLYCTK OSBPL10 GJA1 RBSN AC011933.4 PRTFDC1 AL355297.2 CYGB FANK1 ACTN4 LOC124902727
CALCOCO2 SH2B1 ENSG00000262660 CNST PROX1-AS1 C1orf21 ENSG00000272931 UBE2F-SCLY PCYOX1L RPLP0P2 MRPS22 AC005920.4 AMOT ENSG00000246250 SDHAF3 CAB39P1 MAPK1 HBEGF HSD17B10 ENSG00000271849 ZC3H8 H2AX PTPRR MSANTD3 GTPBP6
ERC1 CENPM NDUFV1 S100A16 ENSG00000224167 RNU4-2 AC109347.2 COPB2-DT PAN3 ENSG00000255627 GMIP CDC23 GAB3 ICE1 CCDC3 LRRK2 CDH22 TOMM6 MYO19 ZSCAN23 AKR1B1 BID GORASP1 MRFAP1L1 MAP2K5-DT
MROH8 P2RX4 ENSG00000256540 CAPZA1 ENSG00000256004 CPM DRG2 LANCL2 APOL3 MOXD2P PKNOX1 AC009269.5 KCNQ1 PAH FANCA AL162426.1 LCP1 ENSG00000267292 CDC37L1-DT MIR187 RHCE ZNF548 AC243547.2 ACKR3 ZFAT
STK32A TOMM20 ZNHIT6 RASSF2 MIR148B KIAA0513 ENSG00000275942 PARP8 AC012339.1 HEATR1 AC011815.2 ENTREP1 G6PC3 SUGT1 CIDEC SLC8A2 TBC1D9B ENSG00000231533 PTP4A1 TSLP GARRE1 TSFM LRRC28 AC068831.6 NUDCD1
AC100778.1 ENSG00000259404 ENSG00000233028 MAPK8IP1 TGFBR2 MERTK ACSL4 ABHD18 RABGEF1P1 LOC105376060 FHOD1 B3GNT8 DDIT4-AS1 PGRMC1 AC145285.6 EFNB1 ENSG00000283229 CAV2-DT HTATSF1 TRMT2B PRKRIP1 PCARE LURAP1 EXOSC9 AC134772.1
RBM22 AL162591.2 CCAR1 SLC71A1 ENSG00000228144 DNAJC25 B4GALNT4 NIM1K ENSG00000273734 SLC16A3 POPDC1 ENSG00000215154 DDX55 YEATS2 AC009831.1 AP4S1 LINC00885 IGF1 SIAH1 ENSG00000256943 KRT18P65 ENSG00000258038 HLA-F MIR4767 PSD3-AS1
SNAP47 ZNF442 SLC45A1 NAPG HTR7P1 HNRNPUL2-BSCL2 LOC124900450 ZBTB6 ENSG00000235214 PPP1R16A SLC2A12 TPM2 ENSG00000271741 ENSG00000249465 REPIN1 ENSG00000220734 FZD6 GALNT3 ENSG00000282682 IFT122 LRRC3B NPEPPS MED30 ENSG00000224751 SAMD3
OXTR ABHD11 KCNT2 ZC3H3 MIR1231 ENSG00000274605 PSMB2 AP000919.4 RNU5D-1 CCDC74BP1 NMRK2 ANP32BP1 HADH CASP8 LINC01399 PTTG1IP STK3 CS EFNA5 MRPS5 IL11RA DHRS13 ENSG00000259228 CCT2 CEACAM19
TRIM46 RCCD1 NGDN PSMA1 SLC30A9 SNORA7A TCF4 ATL2 IFNL1 UBE2A CELF2-AS2 ENSG00000237004 GAS1RR GSTO1 STAG3 SLC5A3 ZNF563 SAXO4 LOC105371022 SLC9D1 ENSG00000261147 DEPDC1B TMEM248P1 RPL9P27 CTBP1-AS
TRAV10 ZNF236-DT ORAI3 PSKH2 H2BC26 ENSG00000232736 ENSG00000243014 ASB6 ADAMTS12 RPL36P6 AC079336.1 PUS1 B3GALNT1 AMPD2 UBN1 ENSG00000258581 ENSG00000225122 CRACR2B RRN3P1 RYR3-DT AC092944.1 NBPF3 AC124283.3 PADI4 MSI2
CCDC7 AL031281.2 WDPCP AC137590.1 ANKRD46 SPATC1 ITGA9 BCAN-AS2 ITGB3BP PKN2 AC243965.2 HSPBP1 PAQR3 SOCS5 ENSG00000277324 ZBTB17 CCDC134 AC091979.1 CAND1 RPS3A MRPL20 NAE1 STARD9 MINDY2-DT CANT1
RPL8 RPL37A-DT SAE1 PLAUR USP49 SRFBP1 LAIR1 ENSG00000268400 CLDN15 GPR153 EXO5 MAB21L4 RECQL5 HIVEP3 ENSG00000280211 ENSG00000256803 ZCCHC17 ACTG1P25 MRTFB ENSG00000226212 SLCO3A1 EIF2S3B INTS3 PGM2 GOT2P1
CARS1 GUCY1A1 SNTG1 SLC40A1 LHX9 COMMD6 TVP23B ARMCX1 STARD6 ENSG00000235522 ENSG00000234233 SALL1 MFN2 EVA1A-AS ENSG00000259700 AAK1 AL355490.2 GRIN3B SNW1 GABRA5 IL24 STXBP5 SSUH2 AL122035.2 SEC22B
DCAF1 KCNMB4 WDR93 CCDC62 PML MIR744 EIF2B5 WDR11-DT ENSG00000251526 HDGFL2 ENSG00000213452 RAB3C BARHL1 LY6S-AS1 CAPN5 RAB11FIP4 IFT22 TOP2A OR8J2 GLS VCL LINC00602 DYNC1I2 FAM86C1P SCAT2
FNDC3B SCN1B ABLIM2 SEPTIN9-DT RPL9 LRRC49 AC004148.1 FAR2-AS1 PI4K2A RILPL2 TFAP2C OFD1 ENSG00000239408 HM13-AS1 IER5 CAPZA2 LINC01003 ENSG00000270562 NECAP2 PROM1 PHAX ENSG00000267561 NAB1 CACHD1 HLTF-AS1
ISG15 RNVU1-6 ANTXRL TMPO LINC00324 WFDC10B GPR108 C1QTNF9B GBA1 KRT18P24 ENSG00000226666 NT5DC4 H3P3 ENSG00000259059 VMA12 TGIF1 SNORD97 GGCTP1 KIAA0040 PARP9 SLC41A1 ASXL3 MIR3193 SIGMAR1 PPTC7
ENSG00000273596 ENSG00000249209 DBN1 ATXN2L FMNL1 TTBK2 PIGN CTCF PIK3R3 SLC29A1 ENSG00000260156 SCRN3 CCNB1 AC073575.1 LINC00689 PCDH1 MIR1244-3 ABHD14A ARNT2-DT ENSG00000227014 RELT AL353581.1 GPSM3 ENSG00000229365 MT-TS2
SLC7A10 ACKR2 FOSB ENSG00000204529 ENSG00000279711 PHF24 SMG7-AS1 LOC102723305 ENSG00000264668 ELANE BEAN1 ENSG00000227398 ENSG00000225511 PIAS2 ATG16L2 ENSG00000213673 FZD1 LINC01460 UQCC3 MTFR2 PAPOLG IRF7 SAP30-DT MIR616 SRRM5
FGD5P1 AC079174.1 AC097639.1 SBNO1 LOC101927708 LINC01471 ZNF212 ACCS ENSG00000274760 GPBP1L1 COX6A1P7 SLC43A1 SRI TRAPPC9 NHLRC4 SNORD83B NOTCH1 GRHL3 TRMT2A EXOSC1 NEK9 C14orf93 RIF1 LOC780529 CDK20
FAM13C ZNF182 AHCYL1 UBE2I-AS1 LSM5 TULP4 SAC3D1 ENSG00000275559 BLVRA MIR3161 IPO9 AC084211.1 TBCEL FOXO3 ENSG00000230185 BPI LCOR ENSG00000196301 ANKRD49 CASD1 CCNY TRPC6 RLN2 ARHGAP40 PDK2
SEPTIN9 SAXO2 CTDNEP1 MROH2A NUP153 ENSG00000248861 ENSG00000250538 GIMAP7 UBE2E1 REV3L WNK2 IST1 PPM1D TFCP2L1 MRAP2 SACK1H SPRYD7 ZBTB21 ZNF430 RFPL2 SNORD13 BRI3BP CEP15 ENSG00000165121 ENSG00000260282
AL354836.1 PRKAB1-AS1 RPL9P12 LRFN4 ENSG00000215493 VDAC2 NUPR1 ZNF622 ARL13B HAT1 CYP1B1-AS1 SLC25A1P5 LOC105371240 ZMAT5 LOC124900193 IFT172 SRCAP-AS1 ENSG00000217643 PABPN1 PARS2 ENSG00000271888 HNRNPH1 ZNF786 ENSG00000223896 APPBP2
GDE1 ENSG00000239332 TRIM21 UBXN2B ENSG00000267699 UNC13B UNC5D LRRC57 LINC02449 LAG3 THAP12P8 LOC101928295 HLA-F-AS1 EPB41L2 HES6 REST MIR6752 ITGA2-AS1 PFAS LYRM4 ENSG00000273189 LINC01128 LINC02800 ENSG00000130703 AP006287.2
LINC02817 DUSP26 ENSG00000260275 NKAP ENSG00000260735 JARID2 CCDC61 TRIM24 GRAMD4 ATP6AP2 ZNF296 RN7SL351P AC120498.9 ENSG00000235534 MAP1B H2BC7 ENSG00000236307 MPDU1-AS1 PEX13 ENSG00000233483 AC128687.2 ZNF385B PSMD12 RPS2P8 ENSG00000249819
STOML3 TAPBP F7 BICD1-AS1 SHTN1 SPRING1 ENSG00000259358 R3HDML SPAG5 POLD4 TAF6 CADPS TPM3P9 PSMD6-AS1 PHOX2A LOC101927344 DTX3 ZNF613 CXCR5 MIR8070 RSL1D1 PIGU B4GALT1-AS1 PPP4R3A ENSG00000244086
COL9A2 UBE2Q1 AVPR1B-DT B4GALT2 ENSG00000260338 ABCE1 ENSG00000213297 ZBTB39 P3H4 LOC100128770 TEX9 LOC100130612 AC012676.3 OSTC AC010319.3 MTG2 ENSG00000235944 ENSG00000272647 IL12RB2 ENSG00000254553 ANXA2 SMIM43 RAB9A AC105275.2 CTBP2
KRT8 ENSG00000272259 LINC02614 GRIP1 PBX1-AS1 AC239803.1 MARCHF3 NKAIN2 MIR150 FBXO9 CES3 POLR1E CENPP RPL26L1-AS1 PPP1R12C AHNAK LENG1 FOXK2 SELENOP AC083843.2 PREP VPS36 NUDCD2 AC078828.1 ELN
ENSG00000225992 NDUFA8 ENSG00000259953 KLHL13 ENSG00000227671 CFAP45 LINC01852 AMDHD1 DHX16 AP3B1 SMUG1P1 AL732437.1 AC005544.2 MIR194-1 ENSG00000279084 NFE2L1 RPL12P10 COPB2 HNF4G PHB1 LINC02681 SERHL2 ENSG00000215464 MED14 AARSD1
C6orf58 ENSG00000260714 RPL7 ENSG00000254610 LINC02893 RNU6-421P AC013403.2 TUBA1A ZNF569 FAM181B RRM2B PRORP SLC6A13 ABHD15 HS3ST2 ESAM-AS1 KCNV1 RBM24 C12orf42 IFIT3 TCOF1 ABCB8 CMTM7 WNT3 CDKN3
APLP2 PUSL1 GAS5 UXS1 ROSSALIND TNS3 VPS72 C17orf113 LINC02643 RSF1 ENSG00000221891 NFKBIB RPLP0P10 VPS39 LOC101927608 CCDC74B JMY CASQ1 CHSY3 RHOB PROCA1 TRHDE RNU7-200P ARMC7 TCEAL1
RPRM CDC42EP1 ENSG00000229862 RMDN1 CDS2 FOXD3-AS1 GLOD5 ENSG00000263963 MXD3 PLXNB2 GPANK1 ITPRIP SLC12A2-DT AC022916.1 ETNK1 OR11A1 RYR2 ELF3 ALOX12 STC2 ENSG00000217746 ZKSCAN1 DHCR7 ENSG00000258595 LUZP1
XRRA1 MYH9 TAF1B PRKAA1 SACK1A RAB6A EFHB CLUL1 PRRG1 SCN3B ENSG00000132204 AL356489.1 AC016722.3 ADAT3 ISCU ENSG00000267706 RPS5 TSPY26P PALS2 AL157392.3 DDX23 SZRD1 AC009133.2 EIF5A ODAD1
ASIP LIMD1 NDUFB1 PFKFB3 THAP4 DDX49 NPR3 ENSG00000219565 AL499627.1 EHMT2 CDKN2D COX20 RNU6-1275P COL8A1 LOC105377205 MANBA ENSG00000255339 LINC02125 ENSG00000251405 RUFY1 WDR45 PKD1L2 IDNK SNAP23 FBLN1
RPLP0P12 DEMA1 PPP2R2B NTRK2 LRRC4 AOAH WTAPP1 AC010776.2 ME1 PWWP3A MRTO4 ZKSCAN2 ENSA ACTN2 GFAP HOXA1 CYB5R3 TMEM131L ENSG00000262831 MIR4697HG ENSG00000259943 USP34-DT PIGO-AS1 TMEM163 FAM76B
RNU6-1338P ARG2 TRIM6-TRIM34 GLRX3 MON1B ATP6V0E2 RPPH1 MRPL54 SNRPD3 LIMK2 WDR62 TUFM IL15RA ENSG00000255236 MIR99AHG HNRNPLL FGF19 ENSG00000278572 LGI1 HCFC2 ZFTRAF1 NAV2-AS4 ENSG00000266364 ZNF593 E2F4
SLC25A1 EXOSC3 AVPR2 FAM66B TBC1D4 FLOT2 UBE2T UPF3A GLTC1 EOGT NUBPL ZNF300 AUTS2 TEX14BP ZBTB4 SPTSSA CHD2 ENSG00000260404 LOC101927468 MIR933 AC130343.2 SWAP70 FBXO45 ENSG00000259595 TMCO2
SLC4A11 ENSG00000220635 GGCX RGMB-AS1 MIR193BHG MIR181A2HG CKAP2L CCDC85A SNORD70B CISD1 GPR162 AL662844.4 SLC25A23 ENSG00000214999 CDKL4 CCDC80 TRIM5 MTREX ZNRF2 ANKRD6 PGBD5 ENSG00000279446 ABI3 SLC9A8 SAPCD1
NR5A2 AL161938.1 ENSG00000183674 MGAT4EP GDA SDF2L1 ENSG00000271040 MYO1G VPS26A S100A6 EML5 YAP1 PLAC9 CHST6 BX322557.1 ISYNA1P1 MIR4294 IGFBP5 ARL6IP5 PTPN4 MAP3K15 UBB TMEM130 ENSG00000227205 NACAD
RGS3 ARMH4 MEF2D ENSG00000233367 YAE1-DT GARS1 TMEM192 PLK1 ZBTB18 DPYS AC011891.2 Z82244.2 TBP ENSG00000280222 DDX10P2 ENSG00000254929 DYNLT3 LRRC41 ZIC1 LINC02633 TEAD4 ATP5MF-PTCD1 LMTK2 LOC645967 PLXNC1
NDC1 THAP12 MAPK13 ENSG00000220378 OSBPL7 LINC01411 RPEL1 AL133346.1 AGPS-DT CD99P1 ACP3 GSDME POLR2H ENSG00000278999 ELMO1 SLC67A1 CCN6 RBP5 WNT9A ENSG00000235159 HSD3B7 AJUBA IRX3 ENSG00000204121 FBXO25
PROX1 TPI1 ENSG00000227538 ENSG00000226419 C8G VAV2 LRRC36 APOLTP RNF157 FAHD2A ENSG00000243995 POGLUT2 CDR2-DT GPR20 USP53 PAWR IL4I1 CCDC112 CFAP119 RAPGEF4 ZC2HC1A ENSG00000256035 AC127537.1 LOC441179 CCDC86
HBS1L NEMF LINC02356 ZZZ3 PHF8 LOC105372430 ENSG00000269921 SASH1 KRT18P36 CPSF3 OLR1 DOCK9 TRAM2-AS1 ENSG00000225039 LINC00877 AGK FAN1 STIM2-AS1 ARHGEF3 ENSG00000274446 AC005920.3 ZNF765 NEU1 TPRKBP2 PCBD2
ATP6V1G2-DDX39B FKBP10 ENSG00000233711 COG2 MYPOP CYP19A1 ITFG2-AS1 HOXA5 SPICE1 AKAP8L APOO UBOX5-AS1 ENSG00000280232 MIA2-AS1 TLX1NB CD300C KHK THOC7 LBHD1 RALYL AKAP5 DQX1 RB1 BCL2L12 RN7SL356P
RNU6-430P ANP32B MYL6 ENSG00000240338 GPR19 ZDHHC24 SMAGP ALDH1L1-AS2 RPL37 RNU6-487P AMH SH3TC2-DT ENSG00000228791 LOC101928372 SAP18 COPS7B MIR7854 LAMA5 GSG1 L3HYPDH FAM156A PELATON AC006435.1 SSB ENSG00000233975

Factor: ZBTB48 (zinc finger and BTB domain containing 48)
